Poly(U) RNA Binding (GO:0008266)
Homo sapiens, Enrichr library GO Molecular Function 2026

Set type: genes annotated to a Gene Ontology molecular function
Resource: http://www.geneontology.org/

Genes (23):
PABPC1L2A, SSB, PABPC5, RBMS2, PABPC1, RBMS1, PABPC1L, KHDRBS1, DAZAP1, MCRS1, ATXN1, PNPT1, IFIT5, HNRNPC, HNRNPH1, PATL1, PABPC3, RBMS3, FMR1, PABPC4, DIS3L2, RBM11, PABPC4L
